Organism: Schizosaccharomyces pombe
Source: PomBase single-locus phenotype annotations

Genes whose perturbation gives this phenotype (2):
- num1 (dynein-anchoring factor Num1): num1delta (deletion, microscopy) PMID:16585273
- dhc1 (dynein heavy chain, minus-end directed microtubule motor Dhc1): dhc1delta (deletion, microscopy) PMID:25869666

Phenotype: increased duration of nuclear fusion during mating
A cellular process phenotype in which the duration of karyogamy involved in conjugation with cellular fusion is longer than normal.
Identifier: FYPO:0007162
Synonyms: increased duration of karyogamy; increased duration of karyogamy involved in conjugation with cellular fusion; prolonged nuclear fusion during mating
Parent terms: is a abnormal nuclear fusion during mating
